Gene list: wash complex
Species: Homo sapiens
Database: Harmonizome dataset COMPARTMENTS Curated Protein Localization Evidence Scores
Description: A protein complex that localizes at the surface of endosomes, where it recruits and activates the Arp2/3 complex to induce actin polymerization. In human, the WASH complex is composed of F-actin-capping protein subunits alpha and beta, WASH1, FAM21, KIAA1033, KIAA0196 and CCDC53. (Gene Ontology, GO_0071203)
Set type: cellular component
Association: protein-cellular component associations by integrating evidence from manual literature curation
Measurement: association by literature curation

Genes (12):
WASHC5, WASHC2C, CAPZB, WASHC3, WASHC4, CAPZA1, WASHC1, WASH6P, WASH4P, WASHC2A, CAPZA2, CAPZA3
